Disease: proliferative diabetic retinopathy
Species: Homo sapiens
Database: Rat Genome Database disease ontology annotations
Description: This advanced, severe stage of diabetic retinopathy mainly occurs when many of the blood vessels in the retina close, preventing sufficient blood flow. In an attempt to supply blood to the area where the original vessels closed, the retina responds by growing new blood vessels, which is called neovascularization.
Identifier: DOID:13207
Synonyms: High risk PDR; High risk proliferative diabetic retinopathy; High risk proliferative retinopathy; PDR
Parent terms: is a diabetic retinopathy
Child terms with annotated genes: Cleft Palate, Proliferative Retinopathy, and Developmental Delay (1)
Evidence codes: HEP high-throughput expression pattern; IAGP association of genotype and phenotype; IDA direct assay; IEP expression pattern; IMP mutant phenotype; ISO sequence orthology

Genes annotated directly (32):
- CCN1 (cellular communication network factor 1): IEP PMID:22160564
- COL5A2 (collagen type V alpha 2 chain): IEP PMID:35692390
- PDGFB (platelet derived growth factor subunit B): IEP PMID:19799585
- VEGFA (vascular endothelial growth factor A): ISO PMID:16054135
- MIR93 (microRNA 93): HEP PMID:24970617
- CCL2 (C-C motif chemokine ligand 2): IEP PMID:21850157 | disease progression, IAGP PMID:23549806
- SLIT2 (slit guidance ligand 2): IEP PMID:28973045
- MAP3K8 (mitogen-activated protein kinase kinase kinase 8): IEP PMID:28724746
- IL6R (interleukin 6 receptor): IEP PMID:17401618
- MIR320B1 (microRNA 320b-1): HEP PMID:24970617
- MIR23A (microRNA 23a): HEP PMID:24970617
- PTPN1 (protein tyrosine phosphatase non-receptor type 1): IEP PMID:33627831
- AGER (advanced glycosylation end-product specific receptor): IEP PMID:16364297
- BCOR (BCL6 corepressor): susceptibility, IDA PMID:26248552
- MIR423 (microRNA 423): HEP PMID:24970617; IEP PMID:31422516
- SERPINF1 (serpin family F member 1): IEP PMID:15059706 | treatment, IDA PMID:11723044
- PPARG (peroxisome proliferator activated receptor gamma): onset, IMP PMID:18541841 | susceptibility, IAGP PMID:19125195; IAGP PMID:23559865
- CORO1C (coronin 1C): IEP PMID:35692390
- SRSF6 (serine and arginine rich splicing factor 6): IAGP PMID:21309690
- ADIPOQ (adiponectin, C1Q and collagen domain containing): IEP PMID:22563689
- RBP4 (retinol binding protein 4): disease progression, IEP PMID:20233518
- CALU (calumenin): IEP PMID:35692390
- FLT1 (fms related receptor tyrosine kinase 1): IEP PMID:22868384
- CALD1 (caldesmon 1): IEP PMID:35692390
- MIR15A (microRNA 15a): HEP PMID:24970617
- CAT (catalase): IEP PMID:24092995
- COL6A3 (collagen type VI alpha 3 chain): IEP PMID:35692390
- MIR320A (microRNA 320a): HEP PMID:24970617
- MIR29A (microRNA 29a): HEP PMID:24970617
- TIMM44 (translocase of inner mitochondrial membrane 44): IEP PMID:22003103
- ENPP2 (ectonucleotide pyrophosphatase/phosphodiesterase 2): disease progression, IEP PMID:22864860
- SERPINE1 (serpin family E member 1): disease progression, IEP PMID:23304115 | susceptibility, IAGP PMID:16416371

Further genes annotated to more specific terms (1):
LRRC32
